Organism: Homo sapiens
Source: Enrichr library Cancer Cell Line Encyclopedia
Set type: genes highly expressed in a cancer cell line relative to other lines
Resource: https://portals.broadinstitute.org/ccle/home

Genes (148):
- A2M (alpha-2-macroglobulin)
- ABCB4 (ATP binding cassette subfamily B member 4)
- ACAN (aggrecan)
- ADAMTS9 (ADAM metallopeptidase with thrombospondin type 1 motif 9)
- ANK3 (ankyrin 3)
- ANKH (ANKH inorganic pyrophosphate transport regulator)
- ANKRD45 (ankyrin repeat domain 45)
- ANO4 (anoctamin 4)
- AP3B2 (adaptor related protein complex 3 subunit beta 2)
- APOD (apolipoprotein D)
- ASPA (aspartoacylase)
- BAALC (BAALC binder of MAP3K1 and KLF4)
- BIN3-IT1 (BIN3 intronic transcript 1)
- C10orf90 (chromosome 10 open reading frame 90)
- CADM4 (cell adhesion molecule 4)
- CD177 (CD177 molecule)
- CD200 (CD200 molecule)
- CDH19 (cadherin 19)
- CDKL5 (cyclin dependent kinase like 5)
- CFAP100 (cilia and flagella associated protein 100)
- CHL1 (cell adhesion molecule L1 like)
- CHST1 (carbohydrate sulfotransferase 1)
- CILK1 (ciliogenesis associated kinase 1)
- CLSTN2 (calsyntenin 2)
- CMTM5 (CKLF like MARVEL transmembrane domain containing 5)
- CNP (2',3'-cyclic nucleotide 3' phosphodiesterase)
- COL15A1 (collagen type XV alpha 1 chain)
- COL22A1 (collagen type XXII alpha 1 chain)
- CPN1 (carboxypeptidase N subunit 1)
- CPXM2 (carboxypeptidase X, M14 family member 2)
- CSPG4 (chondroitin sulfate proteoglycan 4)
- CTSK (cathepsin K)
- DAAM2 (dishevelled associated activator of morphogenesis 2)
- DCSTAMP (dendrocyte expressed seven transmembrane protein)
- DEFB124 (defensin beta 124)
- DMRT2 (doublesex and mab-3 related transcription factor 2)
- DMTN (dematin actin binding protein)
- EGR3 (early growth response 3)
- EHD3 (EH domain containing 3)
- EIF2AK4 (eukaryotic translation initiation factor 2 alpha kinase 4)
- EMILIN1 (elastin microfibril interfacer 1)
- EXTL1 (exostosin like glycosyltransferase 1)
- F2RL2 (coagulation factor II thrombin receptor like 2)
- FAT3 (FAT atypical cadherin 3)
- FGFBP2 (fibroblast growth factor binding protein 2)
- FGL2 (fibrinogen like 2)
- FMN2 (formin 2)
- FMOD (fibromodulin)
- FOLH1 (folate hydrolase 1)
- FOXD3 (forkhead box D3)
- FREM1 (FRAS1 related extracellular matrix 1)
- GAS7 (growth arrest specific 7)
- GDNF (glial cell derived neurotrophic factor)
- GLB1L (galactosidase beta 1 like)
- GRIK2 (glutamate ionotropic receptor kainate type subunit 2)
- HERC2 (HECT and RLD domain containing E3 ubiquitin protein ligase 2)
- HEY2 (hes related family bHLH transcription factor with YRPW motif 2)
- INKA2 (inka box actin regulator 2)
- INMT (indolethylamine N-methyltransferase)
- INPP5F (inositol polyphosphate-5-phosphatase F)
- ITGB3 (integrin subunit beta 3)
- ITIH5 (inter-alpha-trypsin inhibitor heavy chain 5)
- ITIH6 (inter-alpha-trypsin inhibitor heavy chain family member 6)
- KCNA2 (potassium voltage-gated channel subfamily A member 2)
- KCNJ10 (potassium inwardly rectifying channel subfamily J member 10)
- KLF9 (KLF transcription factor 9)
- KREMEN1 (kringle containing transmembrane protein 1)
- LINC00189 (long independently transcribed non-coding RNA 189)
- LINC00326 (long independently transcribed non-coding RNA 326)
- LINC00327 (long independently transcribed non-coding RNA 327)
- LOC100131655
- LOC100133311
- LOC100505500
- LOC100505659
- LOC100506553
- LOC221122
- LOC283143
- LOC340037
- LOXL3 (lysyl oxidase like 3)
- LOXL4 (lysyl oxidase like 4)
- LRRC15 (leucine rich repeat containing 15)
- MAGEA11 (MAGE family member A11)
- MGAM (maltase-glucoamylase)
- MMP15 (matrix metallopeptidase 15)
- MMP16 (matrix metallopeptidase 16)
- MOSMO (modulator of smoothened)
- MPZ (myelin protein zero)
- MRGPRX4 (MAS related GPR family member X4)
- MUC7 (mucin 7, secreted)
- NCAM1 (neural cell adhesion molecule 1)
- NELL1 (neural EGFL like 1)
- NFATC2 (nuclear factor of activated T cells 2)
- NGFR (nerve growth factor receptor)
- NLGN4Y (neuroligin 4 Y-linked)
- NPTXR (neuronal pentraxin receptor)
- OLIG2 (oligodendrocyte transcription factor 2)
- OR4D1 (olfactory receptor family 4 subfamily D member 1)
- PASD1 (PAS domain containing repressor 1)
- PI15 (peptidase inhibitor 15)
- PLA1A (phospholipase A1 member A)
- PLA2G7 (phospholipase A2 group VII)
- PLP1 (proteolipid protein 1)
- PMP2 (peripheral myelin protein 2)
- PRIMA1 (proline rich membrane anchor 1)
- RAB7A (RAB7A, member RAS oncogene family)
- REM1 (RRAD and GEM like GTPase 1)
- RFTN2 (raftlin family member 2)
- RNASE1 (ribonuclease A family member 1, pancreatic)
- ROPN1 (rhophilin associated tail protein 1)
- ROPN1L (rhophilin associated tail protein 1 like)
- RXRG (retinoid X receptor gamma)
- S100A1 (S100 calcium binding protein A1)
- S100B (S100 calcium binding protein B)
- SCARA5 (scavenger receptor class A member 5)
- SCRG1 (stimulator of chondrogenesis 1)
- SDC3 (syndecan 3)
- SEMA6B (semaphorin 6B)
- SERPINA3 (serpin family A member 3)
- SERPIND1 (serpin family D member 1)
- SHC4 (SHC adaptor protein 4)
- SLC18A1 (solute carrier family 18 member A1)
- SLC35F1 (solute carrier family 35 member F1)
- SLC5A4 (solute carrier family 5 member 4)
- SORBS1 (sorbin and SH3 domain containing 1)
- SORCS1 (sortilin related VPS10 domain containing receptor 1)
- SOX10 (SRY-box transcription factor 10)
- SOX5 (SRY-box transcription factor 5)
- SOX8 (SRY-box transcription factor 8)
- SPRED1 (sprouty related EVH1 domain containing 1)
- SSH1 (slingshot protein phosphatase 1)
- SSX1 (SSX family member 1)
- ST6GALNAC3 (ST6 N-acetylgalactosaminide alpha-2,6-sialyltransferase 3)
- ST8SIA5 (ST8 alpha-N-acetyl-neuraminide alpha-2,8-sialyltransferase 5)
- STRA6 (signaling receptor and transporter of retinol STRA6)
- SYCE1 (synaptonemal complex central element protein 1)
- SYNM (synemin)
- TAFA2 (TAFA chemokine like family member 2)
- TAMALIN (trafficking regulator and scaffold protein tamalin)
- THBS2 (thrombospondin 2)
- TMEM100 (transmembrane protein 100)
- TMEM67 (transmembrane protein 67)
- TMTC2 (transmembrane O-mannosyltransferase targeting cadherins 2)
- TNP1 (transition protein 1)
- TRAF1 (TNF receptor associated factor 1)
- TRIM51 (tripartite motif-containing 51)
- TRPV4 (transient receptor potential cation channel subfamily V member 4)
- TTC19 (tetratricopeptide repeat domain 19)
- TXK (TXK tyrosine kinase)

Gene list: COLO818 SKIN
